microRNA set: NONHSAG030944
Species: Homo sapiens
Database: miEAA, NPInter mature

microRNAs (12):
hsa-miR-134-5p, hsa-miR-186-3p, hsa-miR-188-3p, hsa-miR-3118, hsa-miR-3184-3p, hsa-miR-346, hsa-miR-452-3p, hsa-miR-4676-3p, hsa-miR-6866-3p, hsa-miR-760, hsa-miR-874-3p, hsa-miR-892c-3p
